# 4-hydroxy-3-all-trans-polyprenylbenzoate oxygenase activity

Organism: Drosophila melanogaster
Source: Gene Ontology annotations
Aspect: molecular function
Evidence codes: IEA electronic annotation; ISS sequence or structural similarity

Catalysis of the reaction: 4-hydroxy-3-all-trans-polyprenylbenzoate + 2 H+ + O2 + 2 reduced [2Fe-2S]-[ferredoxin] = 3,4-dihydroxy-5-all-trans-polyprenylbenzoate + H2O + 2 oxidized [2Fe-2S]-[ferredoxin].

Genes annotated directly (1):
- Coq6 (Coenzyme Q6): enables, IEA; ISS

Identifier: GO:0106364
Parent terms: is a oxidoreductase activity, acting on paired donors, with incorporation or reduction of molecular oxygen, reduced iron-sulfur protein as one donor, and incorporation of one atom of oxygen
